Organism: Homo sapiens
Source: Enrichr library PFOCR Pathways 2023
Set type: genes read from a pathway figure of a published paper
Resource: https://pfocr.wikipathways.org/

Genes (9):
- ACACA (acetyl-CoA carboxylase alpha)
- CD2 (CD2 molecule)
- CHUK (component of inhibitor of nuclear factor kappa B kinase complex)
- MAFA (MAF bZIP transcription factor A)
- MTOR (mechanistic target of rapamycin kinase)
- NFKBIA (NFKB inhibitor alpha)
- NOS3 (nitric oxide synthase 3)
- RELA (RELA proto-oncogene, NF-kB subunit)
- STAT3 (signal transducer and activator of transcription 3)

Set: PMC4850137 F1
Study: PMC4850137
